# retinitis pigmentosa 76

Organism: Homo sapiens
Source: Alliance of Genome Resources disease annotations
Evidence codes: IAGP association of genotype and phenotype

A retinitis pigmentosa that has material basis in homozygous or compound heterozygous mutation in the POMGNT1 gene on chromosome 1p34.

Associated genes (1):
- POMGNT1 (protein O-linked mannose N-acetylglucosaminyltransferase 1 (beta 1,2-)): implicated, IAGP

Identifier: DOID:0061103
Synonyms: RP76
Parent terms: is a autosomal recessive disease; is a retinitis pigmentosa
